Organism: Rattus norvegicus
Source: Rat Genome Database disease ontology annotations
Evidence codes: ISO sequence orthology

Genes annotated directly (1):
- Nans (N-acetylneuraminate synthase): ISO from CTD; ISO from OMIM

Disease: spondyloepimetaphyseal dysplasia, Genevieve-type
A spondyloepimetaphyseal dysplasia that is characterized by infantile-onset severe developmental delay and skeletal dysplasia, including short stature, premature carpal ossification, platyspondyly, longitudinal metaphyseal striations, and small epiphyses and has material basis in homozygous or compound heterozygous mutation in the NANS gene on chromosome 9q22.
Identifier: DOID:0080576
Synonyms: NANS deficiency; SEMDG; SEMD, Genevieve type
Parent terms: is a autosomal recessive disease; is a spondyloepimetaphyseal dysplasia; is a intellectual disability; is a microcephaly; is a Hirsutism; is a Ataxia
